Organism: Homo sapiens
Source: Gene Ontology annotations
Aspect: biological process
Evidence codes: IMP mutant phenotype

Genes annotated directly (1):
- PRPS1 (phosphoribosyl pyrophosphate synthetase 1): involved in, IMP PMID:17701896

Further genes annotated to more specific terms (2):
ADA, HPRT1

GO term: hypoxanthine biosynthetic process
The chemical reactions and pathways resulting in the formation of hypoxanthine, 6-hydroxy purine, an intermediate in the degradation of adenylate. Its ribonucleoside is known as inosine and its ribonucleotide as inosinate.
Identifier: GO:0046101
Synonyms: hypoxanthine anabolism; hypoxanthine biosynthesis; hypoxanthine formation; hypoxanthine synthesis
Parent terms: is a purine nucleobase biosynthetic process; is a hypoxanthine metabolic process
Child terms with annotated genes: hypoxanthine salvage (2)
